GO term: protein O-linked glycosylation via glucose
Species: Canis lupus familiaris
Database: Gene Ontology annotations
Description: A glycoprotein biosynthetic process starting with the covalent linkage of a glucose via a beta-glycosidic bond to the oxygen atom of a serine, threonine or tyrosine side chain in a protein, which can be further elongated with the sequential addition of sugar units resulting in the formation of a protein O-linked glycan.
Identifier: GO:0180059
Parent terms: is a protein O-linked glycosylation
Aspect: biological process
Evidence codes: IEA electronic annotation

Genes annotated directly: involved in, IEA (5):
GXYLT1, GXYLT2, POGLUT2, POGLUT3, XXYLT1
